Set: sarcoma
Species: Homo sapiens
Database: Harmonizome dataset GAD Gene-Disease Associations
Description: A usually aggressive malignant mesenchymal cell tumor most commonly arising from muscle, fat, fibrous tissue, bone, cartilage, and blood vessels. Sarcomas occur in both children and adults. The prognosis depends largely on the degree of differentiation (grade) of the tumor. Representative subtypes are liposarcoma, leiomyosarcoma, osteosarcoma, and chondrosarcoma.. A malignant mesenchymal neoplasm arising exclusively from the soft tissues. Representative examples include soft tissue sarcoma, extraosseous Ewing sarcoma/peripheral primitive neuroectodermal tumor, and malignant hemangiopericytoma.|Neoplasms developing from some structure of the connective and subcutaneous tissue. The concept does not refer to neoplasms located in connective or soft tissue.|A cancer that affects connective tissue resulting in mesoderm proliferation.|A malignant mesenchymal neoplasm arising from muscle tissue, adipose tissue, blood vessels, fibrous tissue, or other supportive tissues excluding the bones.|Type of cancer of the bone, cartilage, fat, muscle, blood vessels, or other connective or supportive tissue. (Experimental Factor Ontology, EFO_0000691)
Set type: disease
Association: gene-disease associations curated from genetic association studies
Measurement: genetic association by data aggregation from genome-wide association and other genetic association studies

Genes (4):
HRAS KRAS NRAS TP53
